Compound: ITOPRIDE
Species: Homo sapiens
Database: Probes & Drugs

Targets (4):
- ACHE (acetylcholinesterase (Yt blood group)): inhibitor; drug target
- DRD2 (dopamine receptor D2): antagonist; biochemical pActivity 5.02; drug target
- DRD3 (dopamine receptor D3): biochemical pActivity 4.7
- HRH3 (histamine receptor H3): biochemical pActivity 4.72
